Organism: Homo sapiens
Source: Harmonizome dataset CCLE Cell Line Gene Mutation Profiles
Set type: cell line
Association: gene-cell line associations by mutation of gene in cell line
Measurement: gene mutation by hybrid capture sequencing

Genes (89):
AAK1 ADAM17 ADAM28 AKAP12 AKAP6 ALDH7A1 ALPK1 AXL BCL2 BCL3 BCL7A BIRC6 BMP4 BMPR1B BRCA2 CCND3 CDK11A CEP43 CHD1 CLTCL1 CREB3L2 CXCL12 DDR2 DTX1 EDN1
EIF4E EP300 EPHA6 EPS15 FGFR3 FLI1 FLT1 FMN2 FN1 GRIA3 HIF1A HNF1A IKZF3 ILK ITPR2 KAT6B KLK7 LATS2 MAF MAML2 MAML3 MAP3K1 MAP3K4 MAP3K9 MAPKAPK3
MECOM MGA MLH1 MLLT6 MOK MSH3 MYC NCAM1 NCOA3 NEK1 NEK3 NFIA NLK NPM1 NR1H2 NUP98 PAX3 PDE4DIP PER1 PGR PIK3C2A PIK3C2G PKN2 PML PMS1
PPP3R1 PRKDC RECQL4 RPS6KL1 SLC6A8 STK25 TCF21 TEC TMEM123 TNKS2 TP63 TRPS1 TTN VEGFC

Set: DOHH2
